intermediate gray layer of SC
Mus musculus (genes given as human orthologs), Harmonizome dataset Allen Brain Atlas Adult Mouse Brain Tissue Gene Expression Profiles

Set type: tissue
Association: gene-tissue associations by differential expression of gene across tissues
Measurement: gene expression by in situ hybridization

High expression (334):
SLC12A5, GABRR2, WDR73, IGFALS, EDEM3, UBQLN2, FAM162B, NPNT, PLAC8L1, CXXC4, YES1, PDE3A, TMEM132C, FAM151B, ASIC4, ACTBL2, ADAM28, KCND3, PRKAG3, WASF3, TKTL2, ANKK1, RPL27, PKHD1, OPLAH,
NETO2, DYDC1, CTNNB1, ANGPT4, CPLX3, ELP4, GPR33, CRYBB3, RUMY1, FSIP2, VEZF1, KRT36, MINPP1, SP1, TTC28, RNF111, ZNF778, ZNF467, MAB21L1, EPHA10, ZNF692, PFKFB1, SLC5A12, C2CD4C, IFNA4,
RIPOR3, POFUT1, GTF3A, CHRNA9, KAT2B, MEOX1, GFOD2, OR6N1, CALCRL, TMEM39A, FBXL7, PRX, IGSF3, ACTRT3, PPP2R3A, PLEKHN1, EPHB3, SMARCD3, KHDRBS2, PPP1R35, VN1R4, ZNF462, EDNRA, STAT5A, ATP7B,
TRIM6-TRIM34, QRICH2, STMND1, CASP8, EGFLAM, KLF2, PRG2, OR11A1, ABO, C1orf53, PFAS, PIGC, GALNT14, TRPM7, PCDH18, SPAG5, OTOP2, CACHD1, SAMD11, FITM1, ZNF780B, GABRR1, PHLDB2, TCEAL7, DCPS,
MMP28, COP1, SHBG, CPEB2, OR1L6, CCR7, SPO11, KRT71, DDO, CNTNAP2, NR1H3, TRUB1, PREX2, SMCO1, MTHFS, SMC4, CABCOCO1, MORN2, PI15, LY86, SRD5A1, GNA13, FARP1, RAMP1, LOC102723903,
PTPMT1, TUT4, POU3F2, TBC1D25, CDCA3, RNF144A, PAK4, SRSF11, DZIP3, CYP7A1, C7, LPXN, SEMA6A, NUDT16L1, PRDM11, VAMP7, SPECC1L, WWTR1, ZNF205, AXIN2, POLQ, PAM, BNC2, TMBIM4, OR10P1,
OR6A2, ZNF787, MRC1, OR4N5, FAM180A, POLR3B, GML, OR9A2, SLC27A3, NEU3, STX3, PHF7, NEUROD4, CDKN3, DNAJC5B, CDH19, CHRNA3, PRCP, SHLD1, CACNA1S, RHBDL1, ARRDC5, CST8, GPR34, POP7,
SLFN12L, SLC61A1, TIPE1, NR2E1, ACER3, KRT39, SOX14, THBS2, CYP4A11, DOCK7, MAP2K2, CIITA, TBC1D21, ALOXE3, ZKSCAN2, MDGA2, OR1S1, LMF1, PIGV, PDCD2L, SERPIND1, LHX9, S100A6, KIF22, TTC36,
PIK3CB, PCDHA9, CHDH, PHF2, TRAF4, CDCA2, ARNT, RNASE12, PCDHB15, IL2RA, CLCN7, LYPD6, TMEM238, SPECC1, FBXO7, POLR2H, KCNN4, OPHN1, LRIG3, CD3G, KCND1, MEIOB, MST1R, CCDC51, CIMIP4,
NEUROG2, ZFPM2, SORCS1, TGM5, MCMDC2, RPTN, PCDHGC4, HAUS7, HGF, TMEM106A, ASGR2, HLF, ZBTB7A, KIRREL1, EPHB1, IL17RE, HAUS5, RBPMS, TLN2, GFER, MAD2L2, DNAJC4, COXFA4L2, KCTD14, ANGPTL6,
UBE2T, DDR2, RASGRP2, POLDIP3, TXLNG, MZT1, TAS2R16, UTS2B, SMPDL3B, PCED1B, KRT6B, OTX2, PDCD1, TSSK2, SPTBN4, CYSLTR2, CAVIN1, CRYZL1, MEIS3, ZNF567, KLHL28, AGO3, CCDC89, INTS12, RHBDD3,
ZFP37, SMARCA4, FAT4, FERD3L, ANKRD61, EDEM2, OSBPL9, PAIP1, UGT3A1, TNFRSF11A, CYB5D2, ELMOD2, CRPPA, TIPRL, ARRB2, SLC2A2, TLCD2, OR1J1, P2RX2, PYROXD2, FGF8, GALNTL6, SLX4IP, RNASE11, ZSCAN5B,
SLC13A3, SLIRP, C17orf75, SPA17, PDCD4, ITGA8, SLC19A3, EFCAB5, SLC5A8, LEF1, SMO, MARCHF4, TGIF2, SAFB, GBGT1, MAP2K7, ELMOD1, FANCI, TRIM10, LIMS2, NEK3, PLSCR5, ZNF354C, TAF15, GPR18,
SLC6A20, PRPF4, PGC, OR51E1, LINGO2, RHBDL3, MAP4K4, ARID1B, MMP2

Low expression (486):
AGFG2, MYBPC3, ABHD2, CLPTM1L, EARS2, CRTC2, COQ8B, FEM1A, PCDHB14, C1QTNF6, THOP1, NEUROD1, SMG5, ZFP42, HSD3B7, CDC42BPG, NFE2L2, LRRIQ4, ACTN4, RETREG1, FRZB, TP53INP1, CRH, GLS, NAPEPLD,
CHCHD5, ZFAND5, RNPS1, TOR1A, NUCB2, METTL6, GCC2, PRR15L, MRPL32, KLHL15, TRMT6, RABL2A, NCSTN, MYO5B, DPH7, LARP1, TMEM39B, BHLHA15, MCRS1, SERP1, YAP1, ZBTB48, ZBED5, BUB1, RALA,
ENO4, TMEM237, ENOX2, GPR35, AIMP2, EFCAB7, PGLYRP3, NAA16, TMEM9B, NUF2, COL4A2, DHCR7, PNRC2, RAB3B, FBXO8, WNT4, PAICS, NSMCE1, CHCHD6, DNAJA4, MEP1A, OMA1, CASS4, GJD4, ZBTB14,
THRA, SLC2A10, VPS54, EGF, UPP2, MNX1, MAPKAP1, ZNF362, KRAS, PEX5, MARVELD2, C14orf180, CLN3, GNAZ, APOL6, B3GNT8, PLET1, TTC12, NKAIN2, SPRYD4, ALDH1L2, CIAO2A, LCMT1, MYPN, SLC26A8,
VIL1, PRELID3B, DPM3, LHX4, CHST9, CFAP418, LRP5, RWDD2B, SYT4, ISLR2, RUNX1, CXCL10, KLHL25, LMBRD1, POLR2B, NFU1, ZNF654, GRIN3B, WBP4, C19orf47, GPC6, CEP68, AKAP8, ENTPD8, SYCE1,
DNAJC16, ZCCHC9, ZFAND2B, FGD2, USO1, GGT1, AADAC, MRPS12, SMIM20, MICAL2, MRPL30, SMYD4, ACY3, RNF167, EIF2S1, FASTKD4, FOXI1, AMDHD2, VPS72, TMEM79, GASK1A, LINS1, SLC10A7, P2RX3, ADM,
GABRP, F2, EFHD1, SMIM8, LAD1, SLC40A1, TRARG1, RPS6KL1, USP48, RMND5B, WDHD1, WEE2, C3orf38, CCND2, STK4, ACADS, COMT, ABCD4, AP4M1, NUP43, MAPK12, ZSCAN20, PAX8, CA12, PTGER2,
DHRS11, FBLN7, UBE2G2, ADI1, ACVR1C, EMG1, MYOZ1, RNF115, SUMO3, BID, PLBD1, AURKB, CARM1, ABCB11, CD8B, FAM53A, NEK7, IFT52, STC2, ING5, ASCC3, GPR84, TEKT3, XRCC6, IL17B,
GPR65, MIA, ACOT8, LMBR1L, RPS13, TRMT10C, DLX1, RCC1L, GJD3, LMAN2L, PROZ, SNRNP27, CD3E, ZHX3, FAM161A, SRMS, TFF3, FKTN, MYBPC2, DENND10, TMC1, ANKMY2, C19orf25, DYNLT4, SLC41A3,
CPB2, GNPDA1, AKR1B10, UPK3BL1, PLA2G2C, CDA, ARF3, DAPK2, IL4, PIBF1, NFIL3, EXOSC6, LAT, CCRL2, LIAS, KNL1, TRAPPC3L, TRAPPC5, RPN1, BFAR, GLMP, RPS6KB1, RYR1, FOXG1, GTF2H2,
NELFE, TMC6, UGT1A3, DNASE1L3, EPX, TFPI2, NAB1, ZMAT5, PRKCI, ACCS, EGR4, SVBP, IKZF3, ATAD2B, ENTPD5, TOMM6, IL16, OXT, MRPL52, KPNA3, LYZL1, RPS19, LAP3, ARL4A, RBM11,
ABRA, MAPRE1, ELOVL7, CRIM1, NTSR1, KCNH3, SLC33A1, TRMT5, CNOT1, GLO1, TERF1, DSC2, RNF224, TADA2A, MACIR, MRPS2, DDAH2, TBX20, TRAPPC2L, WDR41, DNAH2, EPS15L1, MGAT4A, DHRS7, GREM2,
IL1A, TNK1, PELI3, ERAS, GNPNAT1, APOC2, MPEG1, CDCA7, WNT3, FAM178B, CSN2, TFAP2A, C1QTNF7, FBXO6, PHF6, KMT5C, CLDN8, NOL11, PTGR2, TPP1, ILKAP, GHRHR, APH1A, OS9, TMEM53,
LRAT, HOOK3, TM6SF1, PTPN7, BLOC1S1, LRRN2, SNX8, LCK, WDSUB1, RNF138, ABHD5, ANXA7, CSRNP2, LCLAT1, BORCS5, ASCC2, FHAD1, PIP5K1B, DEPDC7, RAMP3, SLC25A35, ADAMTS20, MCEE, YTHDF2, TEX261,
MELTF, NMB, CDC14B, LHFPL1, RNF121, FBLIM1, TBXAS1, KIF12, PALMD, ENKD1, CS, PHOSPHO2, CLIC5, FIS1, CRABP1, RGS1, TRIM25, MANBAL, ADH7, CDC34, STEAP4, GDPD3, CCDC146, KICS2, PAN3,
ALX3, KDELR2, GMDS, USP16, ADRB1, PRC1, COPB2, ETAA1, AQP1, CLDN10, SLC22A12, NT5DC2, TPO, RIOX2, PAFAH2, TTLL12, OSGIN1, EIF4A3, ATP1A1, RMND1, COL4A4, MRGPRD, SELL, CD79B, CDH16,
ELF2, TSR3, G3BP1, CEP41, TTLL3, CAPN9, ATG10, EFNA4, ATP11B, FAM162A, TSPAN33, BAG2, ARG1, TSHR, GEMIN4, OPN1LW, ERCC3, SH3BP5, CIB3, FGF21, PCGF6, PNPO, FOXB1, SYT6, PAX6,
CMTM7, CFAP77, ESR1, KCTD5, MARCO, ZNF148, TAS2R46, DSG2, CRADD, PPOX, UBL4A, SLC68A1, ZNF691, MRPS28, UNC119, GET4, CPLX4, ISG20L2, CCDC137, LGALS1, EEFSEC, LMX1B, TIMM10B, SETD5, PKP2,
WNT7A, SLC25A22, TAP2, CRHR2, PLXNA3, CLOCK, PTPRM, HDC, DPEP1, THUMPD1, TRIR, TAS1R2, TRIB2, OTX1, MASP2, CALN1, GTF3C5, CREB3L3, GALNT5, MYLK3, CREB1, SOWAHA, CISD2, HINFP, DCAF10,
P4HA2, ALS2, OLFML2B, FAAP100, TRIM27, F9, EMILIN2, VASH2, TMEM101, CMTM8, SLC17A2
